# JUND (JunD proto-oncogene, AP-1 transcription factor subunit)

Organism: Homo sapiens
Source: ChEA3 tissue library, pancreas
Content: genes co-expressed with the factor in samples of this tissue

Co-expressed genes (300):
DUSP8 PHC2 H1-10 FUT5 UBXN6 IRF2BP1 GPRIN1 ZNF853 MAPKAPK2 WDR45B ZFAND3 MEF2D CHMP4B ZMIZ1 CAMK2N2 FOXP4 PPP1R3F FBXW4 EFCC1 ZER1 LRRC3C NAT16 CFAP184 RAB11FIP5 ARL8A
VGF WDR37 NKX6-1 LMO2 GLIS2 NYAP1 ARF1 RP3-403A15.5 R3HDM4 HLF TADA2B CIRBP SAFB VPS37C WHRN MRGPRE KCNH2 TMOD1 INS ZNF358 PDXP SOWAHA CRTC3 AMPD3 PLEKHM2
PHF1 ZSCAN1 TEF FOXJ3 CRY2 BCL9 TGFBRAP1 WBP11 SYT5 PLPPR2 MNX1 RHBDD2 SULT4A1 IRF2BP2 MPP2 TSHZ1 RUNDC3A SLC6A6 USP2 ZCCHC14 ID4 RFX2 SEZ6L2 ABHD8 KLF11
TOX CHPF2 NR1D2 BCL7B IRS2 KCMF1 RP11-872D17.8 CRMP1 FOXO6 MAPK8IP1 CDK5R2 JUN LINGO4 SEPTIN14P2 TFEB ATF4 MIDN PHF2 PARP6 FOXA2 RP11-603B24.2 HUS1B CAND2 PIM3 MARK4
ZBTB4 SF3B2 EEIG1 MTCL3 KDM6B CST3 ZSCAN18 BRD1 BX842568.4 TPPP3 PCIF1 FBXL16 SNX9 MAPK8IP2 SLC25A36 NEURL3 A3GALT2 GAB2 POM121 WASL OVGP1 DAGLA SCAMP5 RP11-382A20.3 TRAF3IP2
PGBP ARHGAP44 RP11-145A3.4 FGFR1 THRA ZFAND5 RP11-779O18.2 ZCCHC3 MAPRE3 EWSR1 ALKBH5 LMTK2 SPTBN4 OSGIN1 PRR36 INS-IGF2 REPIN1 STARD10 IDS DNAJB2 MED26 CASTOR3P PTP4A3 TMEM151A EIF1
PPL EMC10 DAPK3 UBL3 ITM2B DNAJA4 TLE5 PP2D1 UBE2D3 PRR18 PCSK1N GIT1 DAZAP2 CTBP2P7 PAK6 FAM168B PER2 FITM1 SLC22A17 ATXN1L TMEM222 FAM222A RP11-50D9.1 CCNY TCEAL3
PDZRN3 MBD1 IRF2BPL CRY1 ZXDC UBE2QL1 RPS28P7 BCL2L11 RAPGEF1 KLF2P3 RAI2 TLNRD1 SMPD1 UBE2J1 ZNF777 TESK1 TOM1 FUBP3 RPSAP70 STK40 GTF2F1 FAM117A TERF2IP TUSC1 STX3
TCAF2P1 CCAR2 ZNF275 FURIN SETD1A GTPBP1 GDAP1L1 AC010980.2 IP6K1 ATP6V0C BSN CXorf38 ZBED1 ANKRD6 DUSP8P5 RAB11B CRTC2 SPHK1 CORO7 AC005943.2 GNL1 USP30 ZNF446 CFAP99 ZNF516
STRN4 RAB5A SCAMP2 HEBP2 CD93 IL6R DLGAP3 AKAP8 ABCG1 ZNF800 ATP6V0CP3 ZNF775 HABP4 TSPYL2 DEDD2 DGCR2 GATAD2A ZNF628 POM121C KCTD18 LRIG1 MEF2A GABARAPL1 WIPI2 PLVAP
ZNF580 VPS26B UCK1 ZNF503 MT-ATP8 TFPI2 RERE SH3GL1 OLFM1 GADD45A RRAGC SYNGAP1 LHFPL4 CTC-559E9.9 UBQLN2 KIAA0408 VPS37D ZFTA RP1-172N19.1 RORC FBRS CALY ATP6V0A1 VAMP2 SGTA
ATOH8 BAHD1 ALPK3 GOLGA5 PCDHB16 FBXL14 ZNF746 INSM1 CXXC5 TOMM20 ZDHHC1 C2orf69 HNRNPDL PSD SH3GLB1 PRY ZNF664 RSAD1 PTPRN TRAK1 SBDS TBC1D15 WAC CD81 NDRG4
